Organism: Drosophila melanogaster
Source: Alliance of Genome Resources disease annotations
Evidence codes: IEA electronic annotation

Associated genes (1):
- CG9853 (uncharacterized protein): implicated via orthology, IEA based on GET4 (Hsa)

Disease: congenital disorder of glycosylation type IIy
A congenital disorder of glycosylation type II that is characterized by poor overall growth and global developmental delay with impaired intellectual development and that has material basis in compound heterozygous mutations in the GET4 gene on chromosome 7p22.
Identifier: DOID:0051052
Synonyms: CDG2Y; CDG IIy; CDGIIY
Parent terms: is a congenital disorder of glycosylation type II; is a autosomal recessive disease
